Organism: Homo sapiens
Source: Enrichr library Azimuth Cell Types 2021
Set type: marker genes of a cell type
Resource: https://azimuth.hubmapconsortium.org/

Genes (10):
CD8A CD8B DUSP2 IFNG-AS1 IKZF2 KLRC2 NCR3 RTKN2 TRGC2 ZNF683

Gene list: CD8+ Effector Memory T 6 CL0001050
